GO term: acireductone dioxygenase (Ni2+-requiring) activity
Species: Mus musculus
Database: Gene Ontology annotations
Description: Catalysis of the reaction: 1,2-dihydroxy-5-(methylthio)pent-1-en-3-one + O2 = 3-(methylthio)propanoate + CO + formate.
Identifier: GO:0010308
Parent terms: is a oxidoreductase activity, acting on single donors with incorporation of molecular oxygen, incorporation of two atoms of oxygen
Aspect: molecular function
Evidence codes: IDA direct assay; IEA electronic annotation; ISO sequence orthology

Genes annotated directly (1):
- Adi1 (acireductone dioxygenase 1): enables, IDA PMID:26858196; IEA; ISO
